# phosphatidylcholine flippase activity

Organism: Mus musculus
Source: Gene Ontology annotations
Aspect: molecular function
Evidence codes: IEA electronic annotation; IMP mutant phenotype; ISO sequence orthology; ISS sequence or structural similarity

Catalysis of the movement of phosphatidylcholine from the exoplasmic to the cytosolic leaflet of a membrane, using energy from the hydrolysis of ATP.

Genes annotated directly (6):
- Atp8b5 (ATPase, class I, type 8B, member 5): enables, IMP PMID:19657017; IEA
- Atp10a (ATPase, class V, type 10A): enables, ISS; IEA; ISO
- Atp8b1 (ATPase, class I, type 8B, member 1): enables, IEA; ISO
- Atp10b (ATPase, class V, type 10B): enables, ISO
- Atp8b2 (ATPase, class I, type 8B, member 2): enables, IEA; ISO
- Abca3 (ATP-binding cassette, sub-family A member 3): enables, ISS; IEA; ISO

Identifier: GO:0140345
Synonyms: phosphatidylcholine flippase activity (exoplasmic to cytosolic leaflet)
Parent terms: is a phosphatidylcholine intramembrane carrier activity; is a glycerophospholipid flippase activity
